RELA
Homo sapiens, miEAA, miRTarBase mature

microRNAs (41):
hsa-miR-1236-3p, hsa-miR-124-3p, hsa-miR-1261, hsa-miR-1303, hsa-miR-186-5p, hsa-miR-30e-5p, hsa-miR-3125, hsa-miR-3134, hsa-miR-3154, hsa-miR-3160-3p, hsa-miR-3161, hsa-miR-3162-3p, hsa-miR-320a-3p, hsa-miR-324-5p, hsa-miR-373-3p, hsa-miR-3916, hsa-miR-3919, hsa-miR-4300, hsa-miR-4436a, hsa-miR-4534, hsa-miR-4797-5p, hsa-miR-5000-3p, hsa-miR-5591-5p, hsa-miR-591, hsa-miR-599,
hsa-miR-6077, hsa-miR-642b-5p, hsa-miR-6512-3p, hsa-miR-6720-5p, hsa-miR-6726-5p, hsa-miR-6770-5p, hsa-miR-6849-3p, hsa-miR-6859-5p, hsa-miR-6866-5p, hsa-miR-6883-3p, hsa-miR-7-5p, hsa-miR-7515, hsa-miR-8082, hsa-miR-877-5p, hsa-miR-920, hsa-miR-96-5p
